# LBX2 (ladybird homeobox 2)

Organism: Homo sapiens
Source: ChEA3 tissue library, skin
Content: genes co-expressed with the factor in samples of this tissue

Co-expressed genes (300):
RP11-32B5.5, TOMM22P3, MED14P1, PAICSP3, GRAMD4P8, EIF4A1P3, YY1P2, ATP5F1AP1, DPPA2P1, AC097721.1, TMEM244, RP11-31K23.1, AC007279.2, ZNF575, AC002984.2, RP11-483K5.2, NPM1P34, NDUFAF4P3, ABITRAMP1, RP11-313M3.1, RP11-552J9.12, ZNF404, SLC9A5, TXLNA, AC006195.2,
FTCDNL1, FTH1P4, ORAI3, PEX12P1, RPL7P7, MYL7, CDK5P1, CTD-2244C20.1, RP4-593M8.1, SDHCP1, ABCC6P1, HSPE1P5, CH17-262O2.1, UBL7, AC006328.1, AC012005.2, GS1-124K5.9, RPL31P58, ATP5PBP3, HCG4P8, VDAC2P1, RP1-181J22.1, USP17L3, TSNAXIP1, AC090945.1,
LA16C-3G11.7, SLC9B1P1, RP11-355K23B.1, WFDC13, SLC35H1, AC004074.4, GLI4, RPS26P30, LBHD1, RP4-641G12.4, AL590762.7, RPSAP4, RP5-988G15.1, RP11-159H3.1, RP11-96J19.1, KIF25, COX15, YWHAZP6, SLX9P3, RP5-925F19.1, RP11-54J7.2, CTB-20D2.1, FDPSP5, AC004383.3, PSMC1P9,
TMEM263, RP11-12M9.4, DUXAP9, GOLGA2P11, MELTF, ANXA5, RP11-353H3.1, HOXB6, ARL3, COQ5, ADAMTS7P4, RP11-347H15.5, GAPDHP14, TMEM120A, HOXB4, RP11-113A11.3, SSR2, RP11-175P19.2, CDX1, GAPDHP27, RP1-138B7.4, FDPSP6, RPL7P50, RP11-173A8.2, CLDN15,
RPL36AP29, AC022182.2, GNG10P1, RP11-172C16.4, AXL, PES1P1, LAGE3, PYCR3, CBX6, FAM114A1, SRSF6, RP11-727A23.1, ACTG1P11, ACTG1P2, TMEM138, CNP, LAMTOR1, ACTBP1, ZNF233, BTF3P4, CCDC102B, RPL5P6, PKIG, CTC-425K20.1, RHBDD3,
CH17-472G23.1, OR51B2, UBE2NP1, HSPD1P15, RPS16P9, AC073091.2, OR51B8P, ZNF696, RP11-146F11.2, PMPCAP1, RPL5P33, CTD-2552B11.3, OR51B3P, RP11-697E23.1, GAPDHP64, PPP1R11P1, ALG8, CCR10, CHID1, SRSF1P1, PSMC1P11, TMEM219, RPL5P17, KRT18P62, GAPDHP33,
CTD-3193K9.1, NAP1L1P2, POLL, RP11-299H22.3, RP1-182O16.2, SMIM29, RP11-475E11.9, TAS2R15P, EEF1A1P38, POTEH, MRRFP1, RP11-702C7.1, CTA-313A17.3, ACTG1P21, EIF3LP1, SLC25A5P1, RPS4Y2, OR51I1, CTD-2611O12.6, RP11-562A8.1, WI2-88277B6.1, ACTG1P19, RP11-267J23.1, EEF1A1P27, RPP40P1,
MYH4, RP11-64K12.1, NPM1P33, PIGW, PKMP3, RPL7AP65, MLN, DYNC2H1, MYH13, RPL7AP38, PBLD, PLOD3, PCED1A, RP11-262H14.5, RP11-611O2.2, EIF3FP1, CTTN, KCTD13, RP11-601H16.1, HNRNPA1P72, CPNE1, TOMM20P1, RP11-467M13.3, SUCLA2P2, EMP3,
ESPNL, RP11-335E8.1, HOXB5, MZF1, ATXN3L, GS1-600G8.4, CUEDC2, ANXA2P3, IGBP1P5, AC037459.4, AC107983.4, RP11-64K7.1, ALDOA, RP11-52B19.1, GPR137, C6orf62, RP11-419C19.1, NBPF5P, EYA4, EEF1GP1, OR51B5, OR52D1, AOX2P, SCAND1, CTD-2269E23.3,
CTD-2269E23.2, RP1-232L24.4, AMZ2, FIBP, ARMC9, TACC1P1, TMPRSS5, RP11-419C19.3, MED15P1, AC093107.7, RP11-446E24.4, OR10D3, OR51M1, G6PC3, CTD-2063L20.1, FMO4, SLITRK5, CHMP6, NF1P6, NPM1P31, NUTF2P8, RP11-841C19.1, FOXR2, AIP, URGCP-MRPS24,
EEF1A1P8, EI24P2, NECAB3, RP11-42L13.3, SUCLG2P4, NPM1P6, CRTC1, CYP4F62P, AC097523.1, SLC26A2, PTCD1, TCEAL1, AC104634.3, ZDHHC12, RPL21P121, NDUFAF1, EEF1A1P2, POTEG, URM1, RPL32P14, ACTBP9, OR8D1, AC138517.4, ATP5F1AP3, RP11-977G19.10,
OR8G2P, AL356585.1, AL356585.2, ANXA2P1, MAP3K10, CNN2P4, RP11-190C22.1, OR8G1, RP11-118H4.1, ANKRD54, RP3-329A5.1, POLR2E, BLVRA, ST20-MTHFS, AKAP8P1, AC092580.1, ACTMAP, B3GAT3, RP11-1036F1.1, GAPDHP39, ATP6V0E2, OR51B6, RP11-118D22.3, ACTBP7, ZRSR2P1
